Organism: Mus musculus
Source: PTMsigDB
Category: disease-associated sites curated by PhosphoSitePlus

Proteins with sites that go up (1):
- Cd274 (CD274 antigen): Y112 up; PMID 31305264

Proteins with sites that go down (2):
- Cebpa (CCAAT/enhancer binding protein alpha): S193 down; PMID 15684384, 15107404
- O09000: S847 down; S850 down; S536 down; S498 down

Signature: liver cancer
